GO term: response to wounding
Species: Danio rerio
Database: Gene Ontology annotations
Description: Any process that results in a change in state or activity of a cell or an organism (in terms of movement, secretion, enzyme production, gene expression, etc.) as a result of a stimulus indicating damage to the organism.
Identifier: GO:0009611
Synonyms: physiological response to wounding
Parent terms: is a response to stress
Child terms with annotated genes: wound healing (79); response to axon injury (17); inflammatory response to wounding (8)
Aspect: biological process
Evidence codes: IBA biological aspect of ancestor; IMP mutant phenotype; ISS sequence or structural similarity

Genes annotated directly (10):
- cxcl8a (C-X-C motif chemokine ligand 8a): acts upstream of or within, IMP PMID:23509368
- cxcl8b.1 (C-X-C motif chemokine ligand 8b, tandem duplicate 1): acts upstream of or within, IMP PMID:23509368
- duox (dual oxidase): acts upstream of or within, IMP PMID:19494811
- ecrg4a (ECRG4 augurin precursor a): involved in, ISS (occurs in brain ependyma; occurs in choroid plexus) PMID:21349154
- ecrg4b (ECRG4 augurin precursor b): involved in, ISS (occurs in brain ependyma; occurs in choroid plexus) PMID:21349154
- fgfr1op2 (FGFR1 oncogene partner 2): involved in, IBA
- foxj1a (forkhead box J1a): acts upstream of or within, IMP PMID:20937855
- nrp1a (neuropilin 1a): involved in, IBA
- pla2g4aa (phospholipase A2, group IVAa (cytosolic, calcium-dependent)): acts upstream of or within, IMP PMID:23934216
- sigmar1 (sigma receptor chaperone 1): acts upstream of or within, IMP PMID:25666889

Further genes annotated to more specific terms (103):
adra2c, adra2db, alox5a, angptl1b, angptl2b, angptl3, angptl4, arhgap24, arhgef19, ascl1a, b3gat1a, cdk9, cnp, cspg5a, dcbld2, dcc, dpysl2b, dspa, dspb, dysf, eppk1, esama, evpla, f10, f13a1a.1,
f13a1a.2, f2, f2r2.1, f2r2.2, f2rl1.1, f2rl1.2, f2rl2, f3b, f7i, f7l, f8, f9bl, fermt3a, fermt3b, fga, fgl1, fgl1b, g6fl, gap43, gp1ba, habp2, hpn, hpse, l1camb, lrp4,
lrrc32, mcamb, mfap4.13, mfap4.3, mfap4.4, mfap4.5, myd88, mylka, myofl, neurog1, nfe2, ntrk1, p2ry1, pax7a, pax7b, plecb, plg, prcp, prkcaa, prkcbb, procb, proza, prozb, ptena, rhoaa,
rhoab, rhoac, rhocb, rsad2, sarm1, scn8ab, sdc4, sel1l, sema4d, serpina10b, serpind1, si:ch211-132p1.2, si:ch211-157b11.8, si:ch211-203k16.3, si:ch211-247j9.1, si:ch73-40a2.1, si:dkey-163m14.2, si:dkey-163m14.6, srfa, syt7a, syt7b, tfpia, tlr2, tncb, utp25,
vkorc1, wfs1b, zgc:162255
